Organism: Mus musculus
Source: Alliance of Genome Resources disease annotations
Evidence codes: IEA electronic annotation

Associated genes (1):
- Glmn (glomulin, FKBP associated protein): implicated via orthology, IEA based on GLMN (Hsa)

Disease: glomangioma
A benign perivascular tumor that is a morphologic variant of the glomus tumor characterized by the presence of dilated veins, surrounded by small clusters of glomus cells. Glomangiomas are most often present in patients with multiple lesions.
Identifier: DOID:2436
Synonyms: Glomus Tumors, Multiple; Glomus Vagale Tumors; Glomuvenous Malformation; Glomuvenous malformations; GVM; multiple glomangiomas
Parent terms: is a autosomal dominant disease; is a glomus tumor; is a benign perivascular tumor
